RFX5 (regulatory factor X5) (part 1 of 3)
Homo sapiens, GTRD 20.06

Method: at least one ChIP-seq meta-cluster of the factor in the promoter, -1000 to +100 bp from the transcription start site

Bound genes (8794):
SLC36A1, RSPRY1, WDR74, BATF2, CSNK2B, TCF7, AC004069.1, IRAG1-AS1, AL691403.2, FAM76B, SLC10A7, NSUN6, NUB1, C9orf85, ENSG00000279983, SMIM5, PDCD6, NUP155, IARS1, ENSG00000213228, THADA, SCP2, TMEM201, THRA, MCM10,
IRF3, ENSG00000253603, NACA, TSPAN1, ABHD13, CASC3, PITPNA-AS1, CDCA8, STIM1, CCDC124, SYNGR4, MEX3C, CENPF, RUNDC1, NEDD4L, USHBP1, LNPEP, MIDN, TSPEAR-AS1, MAP3K13, PSMA6, ZNF433, ABCC5-AS1, MTFR1, SNORA16A,
GAN, ATP6V1FP2, CEBPG, NRARP, AIP, MARS1, ANAPC10, KTI12, MBNL1-AS1, TOMM6, SHBG, RPL19, IL34, CENPC, FRMD5, WWTR1, PARL, OGFOD3, RANBP6, NOL4L, SNORA57, DDB1, AL513211.1, BBS7-DT, GCNT3,
AL353651.1, IFIT2, RNF5, ADPRM, BCKDHB, UACA, ENSG00000247324, FBXL18, KDM4B, TSPAN31, CATSPERG, EIF2AK3, CCAR2, ARL6IP1, DSP-AS1, CREBL2, TRIM59, AC084125.1, ADAMTS7P4, TMEM127, PATL1-DT, SMG1P3, AGFG2, ARNT, AL136309.4,
VPS33B-DT, ZBTB20-AS5, AURKAIP1, RRP1B, ENSG00000272853, CFAP157, RMRP, GDF11, HSD17B1-AS1, DLX1, DZANK1, TAF6, CEBPB-AS1, TMEM86A, DNAJB12, ELOVL5, HSD17B11, AC006504.7, AADAT, IKZF5, DAD1, RNF216, RFC1, MICOS10, RPL13P5,
ENSG00000267001, PITPNM1, ENSG00000273137, AC026471.1, JMJD8, ENSG00000256164, DPCD, DDX59-AS1, SRP14, ICE1, ENSG00000268643, LOC100507250, PEDS1, LAMP2, ANKS1A, TERF1, AC131235.3, ZBED3-AS1, SLC35G2, WBP11, RBBP5, GPHRA, ACTMAP, DYSF, PPM1B,
BARD1, LINC03011, RHOA, TMEM94, PDIA3, GCFC2, NKRF, TRMT10C, AC011815.1, AP2M1, PARPBP, ENSG00000273297, GSTZ1, HEXA-AS1, MAML2, FKBP11, KIAA1671, ENSG00000151327, LINC00112, HINT3, TBC1D25, MB21D2, AHSA1, TUBB8P6, ENSG00000255517,
AC007637.1, MRPL46, ZNF442, ENSG00000273654, SELENOK, ENSG00000265342, PFKM, ENTPD1, SRGAP1, ALDH4A1, DCBLD2, BAG4, ZNF628, TBC1D4, ENSG00000225975, ENSG00000279086, UBASH3B, AP003068.1, ENSG00000229582, AC027644.3, RILPL2, AP4B1, POM121, ZDHHC7, MGAT5,
RRAS, DDOST, UBC, G6PD, AL353708.3, H1-4, XBP1, DNAI1, ESYT2, ENSG00000234350, GDPD1, MPZL1, FBXO34, MIR6745, CSPP1, ENSG00000279590, MRPL3, INO80B-WBP1, ENSG00000261202, ZBTB14, AC139530.1, SLC25A19, PRPF38A, CWF19L1, DISP2,
EHBP1L1, CRY2, MATCAP2, MEX3A, COPA, SETX, GGT5, SIX1, WWTR1-AS1, PFKFB1, RLIM, STARD9, VARS1, ZNF165, ARL2BP, RPGR, AC005523.1, PBK, CMTM3, TSLIG1, TRAPPC9, TOMM70, PURB, RIN1, LIG1,
MTMR2, RTN4IP1, DCTN2, ENSG00000257839, SMC1A, TUBGCP3, METTL27, SQLE, ZNF33B, ENSG00000231207, NDUFA6, FLG-AS1, TMUB2, MRPL1, LOC101927822, HRAS, MYLIP, SPHK1, DDIT3, CCZ1, IDE, PPIH, GNA15-DT, ENSG00000224988, GPR37L1,
ENSG00000235501, IMPA2, ZNF552, ENSG00000233509, DANCR, FAM86B3P, RAB13, TMEM70, ZNF587, INO80B, HEXIM2, ILRUN, WDR90, HMGN5, ENSG00000258957, SMARCC2, TSPAN3, HBEGF, LINC02356, CCNL1, HDAC11-AS1, ZNF559, H2BC10, GSE1, CASTOR3P,
ESCO2, ZNF25-DT, PARN, APOOL, RAD18, ADAR, MRPS33, ARHGAP24, ALS2, TATDN2, TKFC, DDB2, VGF, EEF1B2, SLEAR, AC008735.2, FHOD1, SEC11A, MAP3K20, ENSG00000233203, NIT2, CENPT, ENSG00000119812, AGPS-DT, RABL6,
COQ3, YTHDC1, TMEM263-DT, AL358933.1, TYK2, KRTAP5-AS1, ENSG00000279114, INSIG2, DRC12, KCNQ1, RTRAF, TNS2, CCDC87, HMGB2, ENSG00000260274, PRPF31, ADPGK, TNFRSF14, SWT1, INIP, YBX1, ENSG00000205361, TBC1D19, TBC1D13, LOC124904613,
PJVK, LINC02980, SWSAP1, FAM32A, RN7SL346P, PEAK1, ZBBX, AL358472.4, ZNF398, UCP2, C3orf38, CACTIN, PPME1, DLG4, EIF2S1, IDH3B, ENSG00000214347, ZNF608, SNRPD2, DOCK4, ZNF384, RNF11, WDR35, SOCS4, HERPUD1,
ORMDL2, UQCC1, SYF2, AC021016.3, CEACAM19, DTNA, PDZD2, NEMP1, SLC25A13, WNT2B, YPEL3, PPIE, MAPT, MAP4K1, POM121C, NOL11, DHRS7B, CLPTM1L, STAT1, LINC00706, MYO1A, RPS15, ADGRE3, WDR13, PNPLA6,
TRIP6, ZNF721, BCDIN3D-AS1, CHKB-CPT1B, BCAT2, GPRC5C, ZNF284, ZKSCAN3, ZNF184, ATG5, CCDC97, ZNF430, IFT27, CCNP, H3C4, ARB2A, DCAF8, MRPL51, SIRT6, HROB, POLR3H, MBD4, NBR2, ENSG00000259288, AC084018.1,
ADCK5, ENSG00000272894, MAP4K4, ZNF226, CHUK, RBM14, INSR, PLAA, COASY, RNMT, HMGB1, ALDH3B1, RBSN, IFT52, KIF2C, ELP3, AIPL1, CCNDBP1, TOMM7, ENSG00000233170, AC093904.1, NDUFAF5, NPTX1, COQ7, RPS10-NUDT3,
STMN1, LOC102723971, RWDD3, RAB29, PCNX1, IL10RB, CDCA2, MAP1A, AC087239.1, RNF114, RPS19BP1, GNB5, CENPA, ABHD10, ENSG00000255234, ENSG00000267314, SANBR, RPL37AP9, WDR55, RIBC1, UGP2, GPR19, PYCR2, PRO1804, PLS1,
SMIM2-AS1, EIF5A, PRIMPOL, SLC61A1, SF1, ARHGEF17, ATP5MK, ENSG00000267140, PXMP2, ZFYVE19, TM9SF2, MDN1, ZNF609, ENSG00000272916, AC010547.2, GNRHR2, NR2F6, MYADM, ZCCHC24, ZNF235, PDGFRB, AC145285.3, CCDC68, HIRA, POR,
NKX2-1, SDAD1P1, THOP1, POLD2, TCAIM, PPM1L, PIERCE2, ARHGAP5, SRP14-DT, MFN2, ZNF793, EIF3G, EIF2B5, RPS6KC1, WDTC1, ANAPC16, NDUFAB1, NSMCE2, GINS2, WARS1, CREB3L2, RAB2B, ENSG00000279283, CCDC192, RXRA,
PRNP, TTC13, AL133410.1, AL360012.1, HAX1, ENSG00000281348, IFT81, STIMATE-MUSTN1, STAG1-DT, PHYH, ENSG00000233825, YAP1, RUFY1, ENSG00000266824, EML2, TTC4, RABGAP1L, ACIN1, SMG7-AS1, RETREG1, SLC60A2, PINX1, METTL17, HAT1, TRUB1,
MMACHC, SGO2, NQO1-DT, TSHZ1, SERPINH1, SPEF2, AP1B1, TMEM217, S1PR2, VPS35, ZNF213-AS1, AL354919.2, OR2I1, LOC101927702, FAABTP, EPB41, MIR4733, TMED7, ENSG00000232788, LINC00242, BACC1, POLG, SRPRA, EFNA1, RAC1,
AC011374.1, BICRA-AS2, ZBED3, DUSP7, AL160313.1, POT1, HOGA1, TSC22D4, TMEM41B, OGA, KIF15, PSENEN, LTAP1, ZWILCH, GGCX, RPS29, ERGIC1, SUFU, ZNF542P, BAIAP2L1, GON4L, DLX6, CCT7, ZNF426, CDKN2B,
ENSG00000255835, EIF6, ENSG00000271119, DBIL5P, EZH2, TAOK2, THBS1, VNN3P, MCTS2, PHLDB2, SMARCA5, FARP2, ZNF253, H2AC12, ATG7, WSB2, SLFN5, ARL4D, INTS14, ZNF14, LINC00466, KLHDC10, NFAT5, PIDD1, CIAO3,
VAMP7, NQO1-AS1, LINC01350, NCBP3, NAGA, PTPRK, TOP2A, SNHG17, ENSG00000263293, EIF2AK3-DT, LINC01569, ENSG00000268400, ALG10B, AL590705.1, LOC105372480, MIR210, CRYBG1, EVL, NET1, ENSG00000248926, PGM3, PISD, C11orf24, BUD23, ZNF267,
CEP55, SLITRK6, SLC12A9, OS9, TBC1D10B, STYK1, IL7, INTS3, MIR3646, MEF2C, ENSG00000231770, LRP10, SHOC2, MBD6, CCT5, ARFIP2, GORASP2, FKBP10, AC108751.4, PDP1, SNORA21, ENSG00000231547, ENSG00000249773, VMAC, ENSG00000278862,
PWWP3A, PTPRU, GIHCG, FAM216A, ENSG00000267002, GGA3, ITGB5, AMACR, DEPDC1B, KIF1B, GLS, COPS3, CDYL-AS1, TRIM24, NUF2, C18orf54, STOML2, TTLL1, TMC7, RPS6P17, KAT5, ZNF473-AS1, POLDIP2, KBTBD3, ENSG00000270316,
PTK2, PRMT2IP, APOC1, AC013565.3, UQCRC2, HIGD1A, LRPPRC, RHOT1, ZNF718, CFAP54, MRPS11, ENSG00000278050, PSMD11, FOXJ3, ADAT2, LOC105372295, GEMIN2, TECPR2, PTGFR, TNPO2, CIDEB, GTPBP1, SNHG20, STKLD1, EDEM3,
INTS11, DENND5A, SLC35B4, AQP5-AS1, OTUD6B-AS1, NDUFB2, MIMT1, PKN2, DHX36, PRPF6, UBE4A, COMMD6, SLC27A4, EIF1, MYO15B, SHANK2, MAPK9-DT, RPL27, E2F8, KPNB1-DT, FNIP1, ELP1, MTR, CEBPZ, ENSG00000228265,
COQ8B, ENSG00000237945, FRS2, TMEM179B, MLKL, RBM48, KRT17, ADAMTS6, ENSG00000269533, RNA5SP60, ENSG00000170919, PTGES2, UHMK1, RN7SL371P, ENSG00000251003, ACOX3, IFRD2, NUP54, ZNF517, TTK, HSPBP1, SREBF1, PRKCZ-DT, ENSG00000196295, ZDHHC9,
ENSG00000239828, ZNF200, EGR3, LINC02139, ZNF416, TFE3, RNU6-596P, MAPRE2, SLC39A1, HIST1H3B, ACACA, NUBP2, NBR1, TXNL1, SLC2A6, TCHP, PRC1, NOPCHAP1, DCP2, ZNF295-AS1, CAV2-DT, NEU1, FGD6, KNL1, ENSG00000229947,
BRIX1, MIR762HG, CCNB1IP1, DAZAP2, CBFB, GBF1, BCL2L14, RERE, BMS1P4, DNAL4, ENSG00000271918, KIF5B, CD63, CDC42EP4, RGS4, ENSG00000246250, H2BC5, NCOA5, UTP20, MSMP, ENSG00000261487, ZDHHC5, ANKRD42-DT, H3P41, RYR2,
ZNF77, RNA5SP283, PPP1R35, RPAP3, RFWD3, SSR3, HSCB, MTRFR, ZNF248, HNRNPUL2, SLC2A1-DT, MEIOC, UNG, AP3B2, ENSG00000254363, ENSG00000262481, EIPR1, FZD1, PTCH1, LMCD1, MAPDA, ENSG00000229015, UFD1, NUCB2, PPARGC1A,
JUP, BBC3, RASGRP3, PRMT2, MZT1, AC090844.2, RRBP1, ANKAR, CDCA3, ZBTB4, HOOK1, LINC01973, ABAT, ISG20, RPL23, GNB1, CHD9, ADSS2, AC008686.1, LMO7, SNORD42B, SH3GLB2, ENSG00000216519, BZW2, UQCRB-AS1,
MIR4300HG, SHROOM1, NMNAT1, FUBP3, PMAIP1, EHMT1, FBXO44, RHOT2, SLC4A1AP, NUP153, CGB2, ADGRG1, DNAJC27, KPNA6, RETSAT, ENSG00000280331, PLA2G15, RAPGEF2, RGS2, LOC124904769, VPS33A, AAGAB, AC095057.2, ENSG00000228293, ZNF567,
PIH1D2, TFRC, EGLN2, ENSG00000258711, RUNDC3A, CENPU, TXK, CYB561D1, PPP1R13B, RPL21P109, IRAK1BP1, LAMTOR2, TIMM10, ANO8, ZNF121, PRPF38B, SRRD, PADI1, NARF, ABCF1, CCNA1, E2F3, RRAGC-DT, STMN3, AC131212.1,
DUSP10, B3GAT3, LARGE1, USP19, HSD3B7, MCU, ENSG00000264813, RAI14, NAP1L4, RAD52, CDC14A, SNX10-AS1, ENSG00000243491, APOB, FAM133B, AC008738.1, ZC3H13, CNOT6, SH3TC1, SBDS, PCNA, LRRTM4, LSM14A, GUK1, SAMD14,
H2BC16P, ZNF561, CLNS1A, CHPF2, RTL9, PMEL, ENSG00000259251, HNRNPDL, TPCN2, ANKRD49, SH3GL1, MRE11, JRK, YWHAB, ZNF839, TMEM198, AL008718.2, LINC01589, SGPL1, VMP1, DCXR, C20orf96, ZNF333, DCTN5, RNA5SP241,
NCOR2, FOXL1, AC012313.7, SCAF8, MRPS9, NDUFB3, LMAN1, FLT3LG, CSTF3, FKBPL, SLC17A5, DCUN1D3, FAM131A, PLXNA2, RNU1-23P, MED30, MICAL3, FANCD2, TK1, RWDD2A, ARHGAP42-AS1, GID8, SH3YL1, PTRH2, ENSG00000244619,
NLGN2, ARVCF, NF2, ZNF43, AC092171.4, ENSG00000249776, MCTP2, S100A10, KIAA0040, AC103591.3, GOLT1B, ENSG00000244879, WDR87, PATL1, ATP1A1, MTA2, USP4, RFK, NUTF2, SSX2IP, OLFML2A, AC016773.1, LINC00240, MCTP1, ARG2,
AC093512.1, NRL, ATRX, VPS37B, LARP1, SH3BGR, UNC119, GGPS1, NSUN4, VPS29, TIMCC, COL18A1-AS2, RNU4-2, LLPH-DT, SOD2, NRBF2, KLF7, LOC105370532, DCAF11, PSMB6, ENSG00000240790, ELP2, RBM23, LINC02547, SALL4,
CACNB1, FAM168A, RNU6-798P, MED24, C1orf35, NOP53, TTPAL, SBK2, ELL2, LGMN, GDAP2, SIAH1, GREB1L-DT, FBXO31, NICN1, RNF20, GPN3, DPH3, WASL, PRELID3B, RBM42, TSPAN19, TLE4, PSMA7, ZNF410,
LOC105373418, LMNTD2, H2AC11, SH2D3A, PDCD7, AC243967.3, SHOC1, UBXN4, SNX17, IFT140, TENT5C-DT, GATAD2B, WFDC3, RGS14, NKIRAS1, QTRT2, LINC02321, NCOR1, DSN1, ASCC2, SLC38A12, PSMD6, PRKN, LYSMD3, BKGD,
THAP4, LINC02475, ZNF622, YTHDF2, ENSG00000282996, ACTL6A, DOLPP1, SLC2A12, PBX4, RBM4, AL357033.3, CLP1, RPL34-DT, AC104662.2, POLR1F, GNAI2, NKAPP1, ENSG00000272693, ENSG00000258179, LINC02518, CSNK1G2, ZNF670, HPS5, ENSG00000279901, MICA,
VSIG10L, AP1S1, OCRL, CLTA, ENSG00000271784, ULK3, NEURL4, AKAP7, NRAS, RPS7, ENSG00000258633, AC121338.1, ZBTB45, CLU, AC008897.2, ENSG00000256007, CRTC1, PLD2, USP42, MAPK1IP1L, MYL6, ZNF23, RPL15, RASGRF1, MIR3912,
STPG1, DAB1, SYN1, ENSG00000248275, ACTR1A, ENSG00000260475, ZNF596, KATNIP, LINC00504, LOC107985532, CCND3, PARK7, GADD45B, COQ8A, DNAJC14, PHYKPL, POLR2E, ARHGAP12, FOXC1, POFUT3, SKP2, PIK3CA-DT, CCN2, TAF6L, RAP1B,
REL-DT, AXDND1, ANKRD22, PRKAR1A, NFYA, QPCTL, PTPN14, YJU2B, CDK4, ENSG00000272721, SNIP1, KIF18B, SLC25A42, POLR3GL, CLCN3, PRPSAP2, VPS4A, MIF4GD, REEP5, ENSG00000249846, HPD, CLCC1, ISM1, NASP, CERS5,
COX6B1, TFB1M, PDXDC1, AL355297.2, HSD17B12, ITPA, ZC3H3, IL17RB, TUBA1C, STAG3L4, MRO, CATIP, VEZF1, MFF-DT, ATXN7, KPNB1, POC1B-GALNT4, ZBTB5, JMJD1C, NDUFC2-KCTD14, ZNF224, ENSG00000227540, DCAF7, LNCMB1, ERCC5,
WFDC21P, MSANTD4, EIF4EBP3, HLA-DMB, IL23A, KMT5B, GLRA3, AC026803.2, CYP51A1-AS1, ENSG00000257052, NDUFAF7, PLCB2, Z99943.1, ENSG00000275386, PDXK, UBE2H, LOC124904542, GAR1-DT, ZBTB6, ARMH4, ZGRF1, SPATA2, CDCA4, HTT-AS, SELENOM,
CEP164, AC026461.3, SLC35C1, ENSG00000277324, IRF2-DT, PLEKHG5, PLCB4, ENSG00000269514, STRIP2, ARMCX5-GPRASP2, GSTA4, DCLRE1B, TMEM101, LRRC74B, CPD, TRIM50, ZNHIT3, LINC02608, MSX1, CYLD-AS1, ENSG00000223546, ENSG00000255292, AL138762.1, COMMD2, SOX9-AS1,
SECISBP2L, MTIF3, ENSG00000183308, ENSG00000279753, PCBP1-AS1, RBP4, COQ10B, FAN1, KLHDC9, MAN2A1, AC005786.2, PRCP, CAV1, ENSG00000245958, LIX1L-AS1, PITRM1, BFSP1, EMD, AC120024.1, P3H1, ENSG00000267179, BDNF-AS, MACIR, PEX2, DMGDH,
NDC80, H2AC17, STAMBP, UBAP2L, CASP3, ZDHHC16, PNMA8C, GATA2, ENSG00000225173, MIR4453HG, MED19, MRPS14, CIT, STX6, H4C8, SLC16A5, ENSG00000271040, FIRRM, CDHR3, FBXL4, NOP58, OXA1L-DT, TK2, PHF7, RNU1-38P,
ENSG00000197536, AC018653.1, DDX42, AHCYL2, CKAP2L, AKIRIN2, DMAP1, RABGEF1, TOX4, SHPK, BET1L, PSMG3, ENSG00000234784, DST, CISD1, FBXO38, SIRT4, TBCB, GABPA, CDHR4, CENPE, MRPS27, CNDP2, AC116036.2, CERS6,
CEBPB, ACSS3, LINC02288, AADACP1, SYVN1, RBM12, CCDC51, CA5B, DDX3X, PPIB, INO80C, SLC2A14, FBXL20, MTBP, PNMA5, CNIH4, YIPF2, ZNF460, ZMIZ1-AS1, ZNF821, MILIP, IWS1, HS2ST1, CNNM3, TMED10,
SLC23A1, RHOBTB2, SEPTIN7P2, ENSG00000270136, MTERF4, ST3GAL3, LHX2, EBNA1BP2, LSR, RFFL, SDF2L1, ATMIN, MAST2, FAM86JP, CPNE1, DNAJC21, ARAP1, LCN2, B4GAT1-DT, ENSG00000279840, ENSG00000275387, DNAJC4, CCDC137, MRPL12, ATAD3B,
EFHB, PDK1, CDKN2AIP, VPS45, RPS20P28, TMEM183A, INPP5B, ICA1L, PADI4, TADA2B, AQP7, HIPK1-AS1, MAML3, PIGH, DHRS1, RECQL4, MTREX, SMURF2, DHX15, RFX3, ABL1, ZNF579, TMCO6, PRAME-AS, ATG10,
ZNF775, MRPL48, CCDC86, C1GALT1, CALM3, CDADC1, CALCOCO1, CLIP1, ARHGAP28, AC004706.1, HES4, VTA1, COLGALT1, UQCRQ, PARVB, NR4A1, ENSG00000258465, TLX3, CIMIP2C, SLC26A6, APAF1, ZMAT2, AC018761.2, REV3L, WDR12,
MMS19, C19orf47, ENSG00000283208, POU3F2, KLF13, RABEPK, LINC02453, AL359258.2, ERV3-1, THAP11, ENSG00000250622, SIN3B, HCN3, IPO9, LMF2, ETNK1, CISD2, TEDC2, DLG1-AS1, TXNDC12, INHBA, ADAP2, GOSR1, VPS51, SACK1D,
ENSG00000236269, ABLIM1, BCO2, BSDC1, RBM14-RBM4, ENSG00000237021, ATP10D, UBE2Z, TXNRD2, MKRN1, MGAT4A, SLC25A23, TBL1XR1, PLSCR3, ATP6V0A1, GLRX, GMFG, NAGPA, MTAP, ACSS1, HSPA5-DT, TES, ZNF599, FLYWCH1, PDCD11,
CPSF4, CENPH, RBM5, ENSG00000249898, CDC23, ADAMTSL5, GDPGP1, ENSG00000248235, BACH2, PEG3, CUL2, CCDC18, ENSG00000246560, RNU5A-1, ENSG00000271853, LRRC59, SLC39A10, ENSG00000271581, HYCC1, CDKN2D, ZMYND8, STX8, RPL23AP79, TMEM30A-DT, HLA-DMA,
DCXR-DT, ZNF782, CKMT2-AS1, LLGL2, RMDN3, ENSG00000198948, RRP1, RSPH1-DT, NFE2L1-DT, CYP4F3, GARS1, SLC38A1, LINC01849, TM7SF3, CYP51A1, PRELID3BP5, PRRG2, TMEM97, SUN2, TXLNA, DYNC2I2, LDHA, HDDC3, NES, TCEA1,
CCT6A, JPT1, SLC30A9, FAM91A1, ENSG00000279040, ASF1A, LL0XNC01-250H12.3, CBLN3, TSSK6, CCT6B, GAS7, AC099524.1, EML1, VLDLR-AS1, ZNF79, SDF4, ZNF559-ZNF177, PUM3, LOC105376292, TSPO, PRKCZ, H2BC7, FGF1, CITED2, BDKRB2,
ENSG00000283189, AC008438.2, RIC8B, ENSG00000228238, NDUFA12, CGB1, ENSG00000256500, PCGF2, SEMA4F, ENSG00000261595, SSNA1, CYP1B1, NME1, C1R, MEAK7, RPS28, NCAPD2, ANXA1, RNU7-1, PAM, ENSG00000255641, DIAPH1-AS1, SLC25A14, CLASP1, RAD51C,
OGG1, ATP6V0E2, GEMIN6, DDX60L, LIG4, ZBTB3, FBXO46, MIR4674, SLC41A1, ABCA7, FAAP20, BLOC1S3, LINC02615, SCAI, LIPA, LINC02029, VPS52, TIPIN, SLC52A3, SPACA5, TMEM68, IFT46, LOC105274304, SNRPE, IDH3A,
C12orf57, WASF1, RPL35, FGFR1, RALGAPA2, ZNF875, R3HDM2-DT, NUP37, ZNF304, NXF1, PHF23, DCLRE1C, SIPA1L1, AC022509.4, TENT5C, ARV1, GARNL3, PATZ1, RPL37, PGAP3, DYNC2H1, H2AC8, ITGB4, TPST1, MARCHF5,
PPP1R10, BTBD3, SLCO5A1, EXOSC2, ENSG00000275646, RAB18, AC024575.1, ZNF3, CFAP144, CCNB1, SLC27A5, CKAP2-DT, TMEM205, YIF1A, SCARNA16, NDST2, CNOT10, PNPLA4, FAM220A, ANKRD17-DT, ENSG00000203546, ENSG00000213904, MED4, WDR54, BAZ2B,
EMC4, USP6NL, NUP43, PARD6B, USF3, OAZ3, HEATR5A-DT, ALG12, KCP, PXN-AS1, AC010883.1, ENSG00000248925, PDE7B-AS1, CD276, CASP10, FSIP1, CASZ1, ENAH, TMC1, ZFYVE28, DEF8, RN7SL774P, UVRAG, PRR11, AKAP8,
ABCB8, PHACTR1, TDG, C2orf42, DNAAF8, BRAP, HMGN1, ENSG00000259475, AL360268.1, ZNF786, TMEM37, MDP1, NSG2, SNHG10, ISCA2, ENSG00000261423, PEX16, CELF3, DNMT3B, ENSG00000233190, CDC26, GPR3, AC093503.1, SLC39A13, ZNF66,
HOXA13, WAPL, TMEM52, SLC4A5, HLA-H, ENSG00000273432, NUDT1, RN7SL688P, FBXL17, NDUFV1-DT, IQUB, UTS2B, ENSG00000164053, RAD9B, GPC5-AS1, PGRMC1, KIAA0753, LPAR2, ZNF790-AS1, SNX12, IST1, NVL, DGAT2-DT, ENSG00000272617, HECTD1,
PSORS1C1, HSPA2-AS1, HNRNPR, HLA-DRB1, CCT4, CPA4, MED23, ID2, LSM14B, EOLA2-DT, DHDH, PAPSS1, ABCA17P, HNF4A-AS1, PIM2, TMEM266, SCYL3, ENSG00000253784, MAFTRR, ARL14EPL, EIF4G2, ENSG00000280426, FCHO1, AC005332.1, CD55,
PPFIA1, PHB2, OGFOD1, KAT8, KCNQ1OT1, ENSG00000272282, YOD1, RND1, NDUFAF8, CHD2, ZNF10, ENSG00000248161, RELT, PNRC1-DT, ENSG00000224505, ATAD2, KDM3A, SHC1, FLII, ASPHD1, UBE2J2, IFRD1, CFAP418, NKX3-2, CEP57,
MAPRE3, PRKAG1, CCNA2, ZBTB26, AP2S1, MITF, STOML1, ACTR3, AC010319.3, STK35, LINC02870, ACTR3B, RPP40, ZNF44, MCAT, PPIL6, PAK4, MAML1, DERL2, EP400, SNORD58B, UFD1-AS1, GTF2H3, MDM4, ENSG00000228839,
NCBP2, UBQLN1, TOP2B, ENSG00000223478, CAPSL, ENSG00000223508, CFAP210, ENO1, NSFL1C, ENSG00000225670, NAP1L1, ENSG00000272556, LCMT2, PIK3C3, RNU6-1220P, ENSG00000259053, RAB1A, RSF1, SNHG21, ZNF513, RRAGA, MMAB, RABEP2, UBALD2, FAM157A,
LINC01910, ZNF8, LINC02268, NPLOC4, H3C1, UBE2S, ENSG00000225864, AGAP2, STK4-DT, CSGALNACT1, ZNF746, PEX5, GEMIN5, AKAP1, PDCL, HMGN4, MIDEAS, ENSG00000258999, PEX11G, ZNF749, RNF157-AS1, LOC101927687, ARPC5, ACTR6, ZSWIM8,
CDC25C, PPM1E, TEX12, AL139099.4, TLE1, ENSG00000280186, LOC124903667, GRAMD1B, MAP7D3, NUP35, H3C10, CIB4, AC092431.1, AC104695.4, FAHD1, EDC4, SPAG1, PPM1K, C19orf53, MLF1-DT, TATDN3, CLPTM1, LINC01431, GMPPA, MDFIC,
PPP3CB-AS1, DNPH1, LINC00910, ENSG00000283352, ENSG00000230955, ERLN, RRP8, AL139035.1, AC008543.5, AC092720.1, METTL9, FAM81A, NTAN1, CEP128, MYO1G, MEGF8, ENSG00000233937, SELENOF, SSRP1, ENSG00000268858, CDNF, MCF2L2, ENSG00000236153, TLN1, COQ7-DT,
PLD1, AC073288.2, YIF1B, PRELID2, PIN1-DT, SENP5, PNPLA7, PC, SRRM5, LOC101927588, C8orf76, INKA2-AS1, LOC127814295, LONRF1, FHAD1, NAF1, AC010761.2, ENSG00000258017, PMPCB, FAM110A, HNRNPUL1, ENSG00000273154, AP003119.3, KDM2B, PSME3IP1,
ENSG00000257155, ENSG00000216775, ANKRD23, AKAP10, ENSG00000203804, ENKD1, TMEM245, ZFAND2A, FAM47E-STBD1, AC231533.1, PSMB8-AS1, RUFY4, SFT2D3, AC051619.8, POLA2, ENSG00000235790, AL022724.2, SCN2A, PNO1, ADIPOR2, C11orf98, VIPAS39, HACL1, AC145285.6, PARP2,
ING3, PRDX2, AKAP1-DT, FRS3, GABPB1, RBM17, TAF4, REXO5, ARF5, WDR38, ENSG00000259059, MZF1, ENSG00000225506, ITPRIP, SLF1, KLRK1, DMTN, AFDN, MSH6, DIABLO, NUDT21, PRKDC, PMVK, BRMS1L, DDX41,
IL32, HMBOX1, HLA-DRB5, ACBD7, MRPS10, RNU6-92P, GAPDH, OGT, SLC25A21, U2AF2, ERCC2, PGBD2, DCDC1, HSPA9, SLC11A2, RAB5IF, NCOA3, PDGFC, PDZD8, ATP6V1E1, MCUB, ENSG00000197182, TACC2, HNRNPD, HOXA10-HOXA9,
PPP3R1, LRRC8A, DENND5B-AS1, ENSG00000273217, MYNN, DLX2, GUSBP1, EPG5, GPATCH3, PSMC3IP, RUSF1-DT, INTS9, MON1A, RBPJ, MLX, RAB30, INTS2, NIT1, SLX9, RPS20, SPC25, ENSG00000279322, NARS2, ZNF107, ZNF280B,
ERF, ZNF212, AKIP1, LOC101927269, P3H4, ENSG00000273189, RNU6-797P, NEURL3, PHF14, SMAGP, RBBP7, TMEM208, RDH13, CEP63, LRRIQ1, SLC39A8, HOXC5, FAM76A, GTF2H1, ENSG00000237753, WDR86-AS1, UBQLN4, PSMB5, PPARG, ENSG00000256646,
CASKIN2, INTS10, LOC124900562, RPL27A, ENSG00000226644, CRYGC, RNU2-17P, ENSG00000152926, PTS, FBXW2, WAPL-DT, PPP1R3D, ETV6, ORC1, ATF3, ENSG00000261420, SEPTIN9, CBX6, IFT56, ABTB2, RPL26L1-AS1, TMEM51-AS1, METTL1, EIF3F, SEC1P,
AFF1, ENSG00000253695, ENSG00000196951, AC016738.1, SNRPB2, MIR5696, TP53BP2, PAIP2B, ENSG00000248993, CCDC146, PET117, ENSG00000237352, MRM2, ENSG00000258230, NONO, DDX39A, AP005137.2, GBA1, UBE2J1, KMT5C, HP1BP3, TTC19, TMEM263, CREBRF, DNAJC11,
PIGM, MID1IP1, CD2BP2, INVS, RPUSD3, COMMD10, ZCCHC8, CPS1, ENSG00000259080, ENSG00000280022, ZNF460-AS1, ENSG00000267530, AC009093.4, TMPOP2, AL451069.2, ENSG00000111780, ENSG00000259265, SRCAP, AF129075.2, JAK2, LIAT1, CFAP96, ENSG00000239569, AL356488.2, TM2D2,
FOXC2, DRC1, POLE3, LNP1, IKBKB-DT, HLA-V, ENSG00000277108, DDX24, CUTA, AKR1D1, PIAS4, ITGA10, LINC02236, SELENOS, MOSMO, MVD, PCYT1B, DBF4B, KRI1, PRKAB2, MYO3B-AS1, GK, BCL7B, ENSG00000261863, ENSG00000223635,
TUBGCP6, MAFF, BCAR3, PDE7B, ARL13B, TMF1, TSPYL4, CRYGEP, MAF1, CDYL, UTP6, CCNT1, ENSG00000258531, COPS7B, LINC03143, FOXK2, MIR3124, PLEKHH1, ACO2, BCL2L12, EIF2B4, CYB5R5, PTPRH, ELAC2, MYORG,
GLO1, CRIPT, ITFG2-AS1, CFAP99, NEAT1, ABHD5, TRIB1, TELO2, ADK, MRRF, ENSG00000280326, TYW1, ZFYVE1, EXT1, ENSG00000226048, SNORA71E, INHA, MOAP1, LRRC8D, AC015849.2, EHHADH, ZC3H7A, NUP93-DT, LINC01278, RNVU1-14,
ENSG00000258325, HOXC9, POLK, MXD1, SAPCD2, CDCA5, ENSG00000275198, VAMP1, U73169.1, CCDC30, EEF1E1, TMEM79, TAF11, RELB, MDH1B, PPP2R5C, PPP6C, MYG1, ERCC3, SLC75A1, MED18, C12orf60, CEP76, LINC01864, AP001628.2,
DLX4, GDF5, SNORD59A, GLCE, THAP9, ARID4B, PDLIM7, ACCS, GOLGA5, ITGB3BP, ENSG00000226200, STK17A, B3GALNT2, MAP4, SLC39A3, TMED2, RNU6-1327P, FAM20B, WNT9B, ZZZ3, TOR1AIP2, DEPDC4, IRF1, LOC101929269, PPIP5K2,
ATP1B3, SMIM12, ENSG00000120709, AC023509.3, MAP3K7CL, NAT9, LINC02579, SELENOV, PROX1-AS1, CCHCR1, MISFA, CDK2AP2, ABCC8, ICE2, SCYL2, PTOV1, KCTD6, SWAP70, ENSG00000280987, ENSG00000213888, THRAP3, AC004895.1, ADGRL1, SEC13, GOT1-DT,
CNOT7, HACD2, RPN1, EIF2B3, TCF25, RBMS3-AS3, SESN3, ENSG00000223653, DSE, LHX4, AKAP6, HDAC11, RNU4-73P, TINF2, ELAPOR1, DOC2A, AC005736.2, PPP2R1A, EIF3K, FAHD2A, AC233992.3, CDC37L1, LINC02716, AP003419.2, SEMA4B,
UQCC5, ATF4, SYP, CCDC134, AP3M1, ZNF799, DBF4, AKR1B1, ENSG00000202360, AP4E1, HELB, AC096920.1, PSMB9, SMC5, DCTN4, LTV1, MIR2113HG, AC073957.1, TAF1, KIF14, RTEL1, AC074212.1, BICD2, ZSCAN5A, UBE2N,
WDR1, NFKBIZ, ANKIB1, ENSG00000274259, FLJ46284, FBXO9, CTNND2, LRRFIP2, BEST3, CCDC28A, FCF1, EMG1-1, GOT2, CNPY3, HNRNPA0, ZNF354B, TPD52L1, FMO4, MTF2, HBP1, ATPSCKMT, BISPR, BTBD19, XRCC4, PNP,
DNAJB9, ENSG00000188185, MAFK, PSMD14, ENSG00000267395, TRMU, GRN, USP20, CYBC1, STPG2, GCH1, HAUS5-DT, GOLPH3L, ZNF501, MSI2, PGAP4, MASTL, AFG2B, ZNF8-DT, AC011466.1, IQCN, LMO4, GRIPAP1, NOXA1, ITGA9-AS1,
NEK7, LINC02118, LINC00856, TOP1, ENSG00000244300, FILIP1, SFPQ, PALM3, ARHGAP11B-DT, RPF1, MRPL4, RALGAPA1, CDC27, CHMP4A, NDUFAF2, AC015912.3, LINC01270, DDIAS, ENSG00000261645, MTG2, WDR3, SPIRE2, LOC105376060, C2orf69, ENSG00000255432,
NCBP1, LINS1, AEN, PATL2, HJV, Metazoa_SRP, RCHY1, BCAP29, RNF6, ENSG00000265907, LCDR, HOXC10, STX18, EMSY-DT, TMEM234, HOXC13, RPL17, LOC646012, ENSG00000264300, MIR3926-2, ENSG00000004866, KAZALD1, SAT2, TRIM52, SDCBP2-AS1,
SDR16C5, SEC31B, TRMT1L, AC011445.2, ZNF860, PDE1B, SLC37A4, ENSG00000255533, HDAC7, ZCCHC9, TMEM161B, TMPO-AS1, SLC66A2, ENSG00000229204, USP2, TM4SF1-AS1, ACADM, MED9, ENSG00000223473, FMC1-LUC7L2, MMD, ZWINT, EID1, OXNAD1, MCM3AP-AS1,
UTP3, MIF4GD-DT, HYPK, ZBTB12, MSI1, CDIPTOSP, ENSG00000253455, ENSG00000272081, RAB11FIP4, TRNAU1AP, RSPH14, NSMCE1-DT, FOXA3, HOXA3, DTD1, AURKB, TBX10, DCP1A, TDRD3, SLC35F3, ENSG00000260735, PIGG, TMEM18-DT, METTL25B, CFAP276,
ASB5, CTSB, SNX5, ENSG00000260669, TIPARP, ENSG00000253445, TRAPPC2B, GPX3, H3C12, IL20, KANSL1-AS1, MIR7-3, PEX1, WDR5B-DT, MUC1, ENSG00000248101, XRCC2, LINC01126, DEFB1, MRPS30-DT, MTHFSD, C8G, KIFC1, HGH1, KHSRP,
ENSG00000255966, SMIM7, PAIP2, PRAF2, ZDHHC20P1, RPS10, ISY1, SNRPD3, ENSG00000267751, SLC35F2, VAMP8, MIR4520-2, LINC02454, PRMT3, RNH1, ENSG00000231991, TRIM41, PREP, LAX1, PPM1A, AC064801.1, NR2F1-AS1, ACLY, USP13, COPS4,
VPS9D1, AJUBA, RTN4RL2, CIART, RBM15, HMGB3P22, VPS36, IKBKB, LCA5L, AL442128.2, TASOR, IFT57, ENSG00000251161, NOLC1, ST7-OT4, XPO7, MITD1, RNU5D-1, RNVU1-2A, PDIA6, HSP90B1, SF3B4, ZFP91, AC010271.2, SDHC,
PHF20L1, CTDSP2, ENSG00000260101, AC010761.5, TMEM254, LOC100422399, UBE2D3, LNCOC1, NPHP3, ENSG00000257921, PRORP, PRPF40B, EID2, CARD8-AS1, PAFAH2, ENSG00000273734, IRS2, LRP11, GPBP1, ODAD3, HSPA5, ENSG00000224157, SH3BP1, ELK4, GTF2F2,
PCSK9, BLOC1S2, AL021878.2, CCDC59, UGDH, AAMDC, WDR82, SNX24, SERINC4, PIM3, MIA3, FOXA1, TCTN2, SYT7, PYCR1, VRK2, DUSP6, ZFP1, SLC27A2, FBXO34-AS1, AC135050.5, BYSL, SEMA6B, PLA2G6, ECE2,
ENSG00000232022, HMGN2, SIRAL2, TMEM67, TBC1D20, PLAT, PIGL, FIZ1, ZNF547, TFAP4, PTPN13, ZFAND5, ATP5F1D, STX12, IDH1, HLA-DPA1, DPF3, LTA4H, LOC100506405, DDX23, ENSG00000237276, FCHSD2, ABHD12, ZNF394, CHD1,
GPKOW, ENSG00000259687, FICD, CCDC169, ZSCAN31, SELENOH, TRIM35, BMP6, TM2D3, HMBS, MIR5091, RTEL1-TNFRSF6B, SLC19A2, OIP5-AS1, ENSG00000120341, SHB, PLK4, RIMKLB, VBP1, ZNF586, TPRA1, SNORA13, UGGT2, SCFD1, ACY1,
HLA-DQB1, EIF2D, ENSG00000280212, LINC00472, DHCR7, NIPA2, RPIA, SLC25A3, MFAP5, INSIG1-DT, ENSG00000274322, FAM131B-AS2, H2BC13, MIB2, ZNF708, SNUPN, DNAJC24, ENSG00000272645, ZNF670-ZNF695, ENSG00000265818, KIF21A, SLC22A23, ENSG00000235021, AC068473.5, CAPN8,
POLE, EMP1, ZNF425, ZFAND2A-DT, TAGLN2, ELOVL3, ENSG00000280893, AC002310.2, COA8, ENSG00000238164, UQCC3, KAT14, DMXL1, PRPF19, CRY1, TTLL11, LIN7C, RFXANK, ACOT7, TTBK2, ANKRD17, SEPTIN7P13, TBC1D22A, HLA-E, SACK1E,
ENSG00000204060, ATP5PD, PALM, LAMC1, PYCR3, TXNDC16, BLTP2, CHCHD6, TAMM41, S100A14, AL023806.1, IREB2, STAM, OBSCN-AS1, NORAD, ZNF585B, TRAP1, PXN, PSME3, ANXA2R-AS1, ENSG00000226819, EGR2, FKBP7, AC012358.3, TMC4,
CASK, ENSG00000181222, LMNA, MTARC2, AGFG1, ENSG00000256276, SNHG3, AL354707.1, AC005280.1, ZSCAN20, ENSG00000224897, MCM4, CENPW, NKAIN4, ENSG00000228624, RASAL2-AS1, JMJD4, LINC01315, BOLA3-DT, PCDH1, ENSG00000267750, RAB8A, MCL1, SNX10, ENSG00000237054,
SYAP1, MTMR9, SPCS2, ENSG00000264575, CLSTN2, OSBPL9, LRRK1, CTNNBL1, RAB3IL1, IRGQ, BST2, DNAJB5, PPP2R3C, CDH3, ATP6AP1, SOCS6, MACO1, IGDCC4, SRBD1, HLA-C, DROSHA, ENSG00000272086, SPRY1, ANKS6, TNFRSF21,
DHCR7-DT, AC005342.1, AKR1A1, ATP6V1B1-AS1, MRPS12, HSD52, S100A16, RNU6-559P, INPP5J, CROCCP2, UGDH-AS1, NR2C1, AK2, GRB2, ACER2, GMNC, LSM5, BLOC1S5-TXNDC5, ADTRP, ELL, OSBPL8, PFDN2, BCAS3, FLAD1, POLR3E,
SNAP29, CHN1, FKBP2, ABHD17B, CNIH3, MRPS21, AC125613.1, WDR7, OAT, FZD2, HES1, SNRNP40, ZNF714, ENSG00000227036, DDI2, F12, VPS53, MRGPRG-AS1, PVRIG, AL357314.1, IMMT, ZNF33A, RPL17-C18orf32, MYO9B, CUL4A,
PIK3R4, ENSG00000230310, METTL16, SRSF6, AL360270.3, BECN1, HINT2, ABTB1, PRKRIP1, AC242426.3, RPA3, PPP3CB, ENSG00000224358, TMEM243, PAQR4, PTDSS2, GALNT11, SPTBN1, SSU72-AS1, C1orf52, TMEM161B-DT, RIIAD1, EME2, DNAJA1, BEX3,
LRP3, SRI, ADGRG3, ADAT1, SETD5, DUS2, RNF133, SESN2, DRAP1, AL121985.1, SLC35D3, ARIH1, RNU6-554P, CD59, NR1H3, JPX, RUMY2, CHAC1, CDC14B, ZBTB11, PRADC1, PCBP2, Z93930.2, C2orf92, OPA1,
ENSG00000267334, ENSG00000272524, ADIPOR1, IVD, LINC01778, HERPUD2, GOLGB1, ZSCAN16-AS1, PARP6, ZNF511, SLC25A32, BRD10, SAAL1, FITM2, C18orf32, SIDT2, RLIG1, C12orf76, ENSG00000278144, ENSG00000229539, CACNA1G, AC103724.3, ATP5PF, DLGAP5, C2orf68
